Parkinson's disease 4
Mus musculus, Rat Genome Database disease ontology annotations

A late onset Parkinson disease that has material basis in heterozygous triplication of the SNCA gene, which encodes alpha-synuclein, on chromosome 4q22.

Identifier: DOID:0060895
Synonyms: autosomal dominant Lewy body Parkinson's disease 4; autosomal dominant Lewy body Parkinson disease 4; autosomal dominant Parkinson's disease 4; autosomal dominant Parkinson disease 4; PARK4
Parent terms: is a autosomal dominant disease; is a late onset Parkinson's disease; is a Lewy body dementia
Evidence codes: IAGP association of genotype and phenotype; ISO sequence orthology

Genes annotated directly (1):
- Snca (synuclein, alpha): IAGP from MouseDO; ISO from CTD; ISO from OMIM; 1 more
